Phenotype: increased spleen B cell follicle size
Species: Mus musculus
Database: Mouse Genome Informatics, Mammalian Phenotype annotations of single-gene genotypes
Description: larger than normal size of the B cell follicles in the spleen
Identifier: MP:0014347
Synonyms: enlarged spleen B lymphocyte follicles; increased splenic B cell follicle size
Parent terms: is a abnormal spleen B cell follicle size

Genes whose perturbation gives this phenotype (5):
- Fen1 (flap structure specific endonuclease 1): Fen1<tm2Klng>/Fen1<tm2Klng> PMID:18559501
- Gpc3 (glypican 3): Gpc3<tm1Arge>/Y PMID:11846487
- Mfge8 (milk fat globule EGF and factor V/VIII domain containing): Mfge8<tm1Osa>/Mfge8<tm1Osa> PMID:15155946
- Rel (Rel proto-oncogene, NFKB subunit): Rel<tm1Brv>/Rel<tm1Brv> PMID:9529314
- Trex1 (three prime repair exonuclease 1): Trex1<tm1Tld>/Trex1<tm1Tld> PMID:15254239
